microRNA set: RP11-650L12.2
Species: Homo sapiens
Database: miEAA, NPInter mature

microRNAs (11):
hsa-miR-130a-3p hsa-miR-130b-3p hsa-miR-190a-5p hsa-miR-190b-5p hsa-miR-301a-3p hsa-miR-301b-3p hsa-miR-3666 hsa-miR-377-3p hsa-miR-4295 hsa-miR-452-3p hsa-miR-454-3p
